GO term: nucleotide metabolic process
Species: Aspergillus nidulans FGSC A4
Database: Gene Ontology annotations
Description: The chemical reactions and pathways involving a nucleotide, a nucleoside that is esterified with (ortho)phosphate or an oligophosphate at any hydroxyl group on the glycose moiety; may be mono-, di- or triphosphate; this definition includes cyclic nucleotides (nucleoside cyclic phosphates).
Identifier: GO:0009117
Synonyms: nucleotide metabolism
Parent terms: is a nucleoside phosphate metabolic process
Child terms with annotated genes: purine nucleotide metabolic process (115); pyrimidine nucleotide metabolic process (17); nucleotide biosynthetic process (78); nucleotide catabolic process (32); cyclic nucleotide metabolic process (2); ribonucleotide metabolic process (77); 2'-deoxyribonucleotide metabolic process (7); diadenosine polyphosphate metabolic process (1); nicotinamide nucleotide metabolic process (61); flavin adenine dinucleotide metabolic process (1)
Aspect: biological process
Evidence codes: IBA biological aspect of ancestor; IEA electronic annotation

Genes annotated directly (1):
- ANIA_03708 (HIT family protein): involved in, IBA; IEA

Genes annotated directly: involved in, IEA (4):
ANIA_01498 ANIA_03431 ANIA_05855 isn1

Further genes annotated to more specific terms (136):
- ANIA_07588 (ribulose-phosphate 3-epimerase RPE1)
- ANIA_06993 (xanthine phosphoribosyltransferase)
- BNA1
- ANIA_10096 (NUDIX hydrolase)
- ANIA_09116 (nicotinate phosphoribosyltransferase)
- adB (adenylosuccinate synthase)
- ANIA_05984 (putative NAD binding Rossmann fold oxidoreductase)
- ANIA_08551 (transketolase family protein)
- ANIA_10563 (alkaline phosphatase)
- ANIA_05884 (orotate phosphoribosyltransferase pyrF)
- ANIA_05909 (protein pyrE)
- ANIA_06287 (F1F0 ATP synthase subunit 5)
- ANIA_10753 (phosphoribosylglycinamide formyltransferase)
- ANIA_00919 (uncharacterized protein)
- ANIA_09402 (uncharacterized protein)
- enoA
- ANIA_04739 (phosphoribosylaminoimidazolesuccinocarboxamide synthase)
- cyaA
- ANIA_00240 (sedoheptulose-7-phosphate:D-glyceraldehyde-3-phosphate transaldolase TAL1)
- ANIA_01271 (arylformamidase)
- ANIA_01202 (protein ndxA)
- ANIA_05655 (bifunctional metallophosphatase/5'-nucleotidase)
- ANIA_08021 (protein vmaA)
- ANIA_00259 (adenylate kinase ADK2)
- ANIA_02315 (F1F0 ATP synthase subunit beta)
- ANIA_02378 (putative NAD binding Rossmann fold oxidoreductase)
- ANIA_11124 (putative dUTPase)
- ANIA_05999 (carbamoyl-phosphate synthase (glutamine-hydrolyzing) CPA2)
- pgkA (phosphoglycerate kinase pgkA)
- ANIA_08121 (phosphoribosylformylglycinamidine synthase)
- ANIA_01396 (glycerol-3-phosphate dehydrogenase GUT2)
- ANIA_00271 (bifunctional dITP/dUTP diphosphatase)
- ANIA_08203 (glutamine-dependent NAD(+) synthetase)
- ANIA_03641 (gluconokinase gukA)
- ANIA_02334 (class II fructose-bisphosphate aldolase)
- ANIA_02440 (ribose-5-phosphate isomerase RKI1)
- gsdA
- ANIA_06251 (polyphosphatase DDP1)
- creA (transcription factor creA)
- adk1 (adenylate kinase ADK1)
- ANIA_02583 (glyceraldehyde-3-phosphate dehydrogenase (phosphorylating) gpdC)
- ANIA_01523 (F1F0 ATP synthase subunit alpha)
- ANIA_11543 (ATP19 family protein)
- ANIA_00252 (F1F0 ATP synthase subunit gamma)
- ANIA_07353 (Gfo/Idh/MocA family protein)
- ANIA_02999 (isocitrate dehydrogenase (NADP(+)) idpA)
- ANIA_06232 (H(+)-transporting V1 sector ATPase subunit B)
- ANIA_02638 (hexokinase hxkB)
- ANIA_00285 (6-phosphogluconolactonase)
- ANIA_00490 (putative CTP synthase)
- ANIA_02013 (uncharacterized protein)
- ANID_20010 (ATP synthase subunit 6)
- ANIA_08213 (bifunctional thymidylate/uridylate kinase)
- ANIA_05908 (protein tpiB)
- ANIA_04439 (nicotinamide-nucleotide adenylyltransferase)
- ANIA_08204 (NAD(+) diphosphatase)
- tpiA
- ANIA_10837 (amidophosphoribosyltransferase)
- bna4 (kynurenine 3-monooxygenase)
- ANIA_03954 (NADP(+)-dependent, decarboxylating phosphogluconate dehydrogenase)
- ANIA_01745 (nicotinamide/nicotinic acid mononucleotide adenylyltransferase)
- ANIA_09083 (adenine phosphoribosyltransferase APT1)
- ANIA_08792 (uncharacterized protein)
- ANIA_04464 (purine biosynthesis protein purH)
- ANIA_03169 (ribose phosphate diphosphokinase subunit prs3)
- ANIA_10188 (guanylate kinase)
- ANIA_08872 (uncharacterized protein)
- ANIA_02180 (protein xprF)
- ANIA_06325 (putative pyrimidine 5'-nucleotidase)
- ANIA_03059 (protein pgmA)
- AN10233
- pyrG (orotidine-5'-phosphate decarboxylase pyrG)
- ANIA_07028 (uncharacterized protein)
- ANIA_10661 (putative 5'-nucleotidase)
- ANIA_11565 (F1F0 ATP synthase subunit f)
- ade1 (bifunctional aminoimidazole ribotide synthase/glycinamide ribotide synthase)
- ANIA_04255 (hexokinase hxkC)
- ura6 (uridylate kinase ura6)
- ANIA_00943 (F1F0 ATP synthase subunit g)
- pdeA (3',5'-cyclic-nucleotide phosphodiesterase PDE1)
- ANIA_00495 (formyltetrahydrofolate deformylase)
- ANIA_11499 (ATP synthase subunit epsilon family protein)
- ANIA_11238 (uncharacterized protein)
- ANIA_08785 (citrin)
- fmn1 (riboflavin kinase)
- ANIA_06631 (F1F0 ATP synthase subunit d)
- ANID_20004 (hypothetical protein)
- ANIA_10626 (F0F1 ATP synthase subunit alpha)
- ANIA_06037 (glucose-6-phosphate isomerase)
- ANIA_03331 (uncharacterized protein)
- ANIA_08022 (uncharacterized protein)
- cpa-1
- ANIA_11444 (F1F0 ATP synthase subunit i)
- hxkA
- pyrABCN
- gua1 (GMP synthase (glutamine-hydrolyzing))
- bna5-2
- ade13 (adenylosuccinase ADE13)
- ANID_20017 (ATP synthase subunit 9)
- ANIA_02272 (adenosine kinase)
- ANIA_10476 (putative IMP dehydrogenase)
- atp8
- ANIA_02858 (Gfo/Idh/MocA family protein)
- ANIA_00591 (FMN adenylyltransferase)
- ANIA_08837 (NADH kinase POS5)
- ANIA_04927 (ATP synthase subunit H)
- AN8861
- ANIA_05939 (bifunctional metallophosphatase/5'-nucleotidase)
- ANIA_05425 (Gfo/Idh/MocA family protein)
- ANIA_10131 (dihydroorotase)
- ANIA_10032 (F1F0 ATP synthase subunit delta)
- ANIA_09443 (uncharacterized protein)
- ANIA_01965 (ribose phosphate diphosphokinase subunit prs2)
- ANIA_10172 (putative mitochondrial 2-oxodicarboxylate carrier protein)
- bna5-1 (kynureninase)
- ANIA_06490 (purine-nucleoside phosphorylase)
- ANIA_02875 (fructose-bisphosphate aldolase FBA1)
- ANIA_03626 (phosphoribosylaminoimidazole carboxylase ADE2)
- gpdA (glyceraldehyde 3-phosphate dehydrogenase GpdA)
- atp4 (F1F0 ATP synthase subunit 4)
- tktA (transketolase TKL1)
- ANIA_03223 (6-phosphofructo-1-kinase)
- ANIA_00210 (apyrase)
- atp9
- ANIA_01888 (class II fructose-bisphosphate aldolase)
- ANIA_06824 (putative NAD+ kinase)
- swoH
- ANIA_08935 (transketolase family protein)
- pkiA
- ANIA_06113 (uncharacterized protein)
- ANIA_11303 (ATP synthase subunit e)
- ANIA_06711 (ribose phosphate diphosphokinase subunit PRS1)
- ANIA_07502 (uridine kinase family protein)
- ANIA_10047 (uncharacterized protein)
- ANIA_07666 (putative NAD+ kinase Utr1)
- ANIA_07115 (RelA/SpoT domain-containing protein)
